SOX4 (SRY-box transcription factor 4)
Homo sapiens, ChEA3 tissue library, osteoblast

Content: genes co-expressed with the factor in samples of this tissue

Co-expressed genes (300):
KANSL1L, TULP4, HIPK3, DSE, ZBTB20, GPC6, STXBP5, TCP11L2, N4BP2, BICC1, CEP162, FZD5, KIF27, PRDM5, VPS13C, TDRD3, TBL1XR1, KLHL24, IPO8P1, TNRC6B, TRIM2, SHPRH, ZNF652, SLFN5, ICA1L,
SMG1P1, RNF169, KIAA0825, TRPM7, DYNC2H1, TOGARAM1, INSR, ZNF805, HSPD1P11, VPS13D, EYA1, MGA, RB1CC1, ACAP2, HERC1, ARHGAP12, AC000367.1, IRF2BP2, RP11-176H8.1, DSEL, CCDC171, PCDH18, ZNF460, ANKRD44, PALS2,
RP11-532F6.2, BLTP1, ZNF141, HECA, RP11-2J18.1, PHF3, ZNF808, STON2, DENND4C, RBMS3, DYRK1A, NBAS, BRWD1, RP11-410C4.2, UBR5, HLA-Z, ZBED6, RP4-777G9.1, MAF, PHB1P2, TRPS1, KCNJ13, ELOBP4, TAS2R9, VNN3P,
KLHL11, RP11-484L7.2, GPR22, RP11-322D14.1, HLA-DPB2, RAB37, HSBP1P1, ADGB, H4C4, IL7, CTD-2008O4.1, JMY, RP11-525G12.1, TTC34, RP11-277I20.2, ATG2B, ZNF490, RP11-307N16.6, ILF2P1, ATM, FBXO25, RP11-666A8.11, OMG, RP11-157K17.5, OR7E13P,
H4C2, AC005086.3, RAP2A, RP11-329J18.4, RTL1, RP1-102G20.4, FMO5, CTB-159G17.4, CHCHD4P5, GDAP2, AP000769.1, H2AC20, H4C5, DNAH7, RP11-272L13.4, ZBTB37, SNRPGP18, FBXL4, POFUT3, ANKAR, CSPG4P11, SLC25A47P1, RPL36AP48, LRBA, NFU1P2,
RIMBP3C, SLC2A3P2, RP13-461N9.2, SMG1P3, TRAPPC2P2, H2AC15, SHOC1, UHRF2P1, RPL17P17, PTEN, FRRS1, CTNNB1, FAM204CP, PLCG2, TRIM17, SBF2, CREBRF, RP5-916O11.3, FNIP1, ATL3, TIGD1, MTRNR2L10, ZSCAN31, ERBIN, H2AC21,
ZNF782, AC007327.6, RPS16P5, DAOA, SPG11, RP11-453N18.1, B3GAT1, PRR13P1, MAPK9, AC004945.1, AP3B2, RP11-1J11.1, RP11-272L13.2, TRAJ5, RP11-5N19.3, RPS3AP42, AP000857.2, H4C6, CCDC7, ERVFRD-1, ZNF442, AC074375.1, ZYG11B, RP11-3K24.3, H2BC3,
RP11-21M7.2, KRT18P31, OR3D1P, RPS26P5, AC083875.2, H1-4, GPR137C, SUMO2P14, AC016549.1, SNX2P2, RP3-453I5.2, RP1-261D10.1, EVI2A, PCNAP1, RP11-397P13.6, APOBEC4, ZZZ3, H4C16, RP11-351O1.4, EPC1, PIKFYVE, RP11-81B10.2, RP11-317B17.4, CPLANE1, ANKRD36C,
RP11-144O23.22, CSNK1A1, ZNF264, MPPED2, TMEM14EP, MARK2P8, KMT2C, RP11-170N16.2, H1-5, HAPSTR1, BIRC6, FOXP1, PIAS2, ZNF121, TNPO1P1, AMFR, RESF1, ZBTB44, ZNF557, C17orf78, SLCO4C1, PSMD10P1, DUTP7, LRIG2, RP11-124L9.1,
ANKRD30BL, AL358113.1, POU5F2, TAS2R30, BMS1P22, EIF4E2P1, RP11-8L18.3, DPYSL2, H2AC4, BAZ2B, SRMP2, RP11-420B22.2, RP11-162A12.3, AC093084.1, RPL3P6, COX6CP15, GGNBP1, RP11-767L7.2, MRPL37P1, RP1-34B20.21, ZNF236, TMEM33, IRAK1BP1, GCSAML, SETX,
TBC1D5, PM20D1, CTB-20D2.1, STXBP4, EXOC4, OR7E2P, KRT18P12, KDM5A, CATSPERT, MTRNR2L13, MED13L, MTRNR2L1, MARCKS, RP11-631M6.3, APOL6, OR52D1, TPMTP2, SAYSD1, RP11-673D15.7, SLC30A7, RPL18P10, SNX13, PCDHGB9P, NOTCH2NLA, HECTD1,
RP1-27C22.1, RP11-320P11.1, DIP2C-AS1, ANKRD36, SMAD4, ERCC6L2, RP11-16E23.4, ZNF426, PYGO1, KATNBL1P2, RP11-430H12.2, B3GALNT1P1, H4C3, RP11-445J14.1, RSU1P3, ZSCAN23, MKRN5P, ZNF717, BTBD18, CTC-527H23.1, RHOBTB3, PSAPL1, IGHV2-5, AC092881.1, AC069213.4
